Organism: Xenopus laevis
Source: Alliance of Genome Resources disease annotations
Evidence codes: IEA electronic annotation

Associated genes (2):
- ndufa6.L (NADH:ubiquinone oxidoreductase subunit A6 L homeolog): implicated via orthology, IEA based on NDUFA6 (Hsa)
- ndufa6.S (NADH:ubiquinone oxidoreductase subunit A6 S homeolog): implicated via orthology, IEA based on NDUFA6 (Hsa)

Disease: nuclear type mitochondrial complex I deficiency 33
A nuclear type mitochondrial complex I deficiency that has material basis in homozygous or compound heterozygous mutation in the NDUFA6 gene on chromosome 22q13.2.
Identifier: DOID:0112097
Synonyms: MC1DN33
Parent terms: is a autosomal recessive disease; is a nuclear type mitochondrial complex I deficiency
